# Mitochondrial Electron Transport Chain

Organism: Homo sapiens
Source: SMPDB, Enrichment Map gene sets

Genes (20):
- ATP5F1A (ATP synthase F1 subunit alpha)
- ATP5F1B (ATP synthase F1 subunit beta)
- ATP5F1C (ATP synthase F1 subunit gamma)
- ATP5F1D (ATP synthase F1 subunit delta)
- ATP5F1E (ATP synthase F1 subunit epsilon)
- ATP5MC2 (ATP synthase membrane subunit c locus 2)
- ATP5PB (ATP synthase peripheral stalk-membrane subunit b)
- CYCS (cytochrome c, somatic)
- GAPDH (glyceraldehyde-3-phosphate dehydrogenase)
- GPD2 (glycerol-3-phosphate dehydrogenase 2)
- MT-ATP6 (mitochondrially encoded ATP synthase 6)
- MT-CO1 (mitochondrially encoded cytochrome c oxidase I)
- NDUFA1 (NADH:ubiquinone oxidoreductase subunit A1)
- SDHA (succinate dehydrogenase complex flavoprotein subunit A)
- SDHB (succinate dehydrogenase complex iron sulfur subunit B)
- SDHC (succinate dehydrogenase complex subunit C)
- SDHD (succinate dehydrogenase complex subunit D)
- SLC25A4 (solute carrier family 25 member 4)
- SLC37A4 (solute carrier family 37 member 4)
- UQCRC1 (ubiquinol-cytochrome c reductase core protein 1)

Identifier: SMP0000355
